Organism: Rattus norvegicus
Source: Gene Ontology annotations
Aspect: biological process
Evidence codes: ISO sequence orthology

Genes annotated directly (1):
- Grin1 (glutamate ionotropic receptor NMDA type subunit 1): involved in, ISO

GO term: propylene metabolic process
The chemical reactions and pathways involving propylene, an alkene produced by catalytic or thermal cracking of hydrocarbons or as a by-product of petroleum refining. It is used mainly in the preparation of alkylates for gasoline and in the production of polypropylene, acrylonitrile, propylene oxide and a number of other industrial chemicals.
Identifier: GO:0018964
Synonyms: propylene metabolism
Parent terms: is a xenobiotic metabolic process; is a olefin metabolic process
